Organism: Homo sapiens
Source: DisGeNET, all sources
Class: Congenital Abnormality

Score 0.3 or more (2):
- GPC1 (glypican 1)
- HAMP (hepcidin antimicrobial peptide)

Score 0.1 to 0.3 (17):
- MIR145 (microRNA 145)
- SOX17 (SRY-box transcription factor 17)
- EFEMP1 (EGF-like fibulin extracellular matrix protein 1)
- GATA6 (GATA binding protein 6)
- ADD3-AS1 (ADD3 antisense RNA 1)
- BBS1 (Bardet-Biedl syndrome 1)
- ERCC4 (ERCC excision repair 4, endonuclease catalytic subunit)
- HPCAL1 (hippocalcin like 1)
- ZIC3 (Zic family zinc finger 3)
- RBFOX1 (RNA binding fox-1 homolog 1)
- WDR70 (WD repeat domain 70)
- CBR4 (carbonyl reductase 4)
- RFX6 (regulatory factor X6)
- ZDHHC24 (zDHHC palmitoyltransferase 24)
- LY86-AS1 (LY86 antisense RNA 1)
- LINC02492 (long independently transcribed non-coding RNA 2492)
- RNU6-484P (RNA, U6 small nuclear 484, pseudogene)

Score below 0.1, mostly text-mined (165):
ADD3, JAG1, IFNG, MMP7, GGTLC1, LOC102724197, VEGFA, PROM1, IL33, CD14, CCN2, GGT1, FOXA2, NOTCH2, TLR7, GGTLC5P, GGTLC3, GGT2P, GGTLC4P, ALB, DNMT3A, EGF, GPT, HMGB1, ICAM1,
IL4, IL6, IL10, IL18, LGALS3BP, LOXL2, MMP2, MX1, SPP1, STAT1, TGFB1, TIMP1, TLR2, VIM, TNFRSF12A, MIR200B, MIR29C, ANGPT1, ANGPT2, ANXA2, ANXA2P3, ARF6, CASP1, CD68, CDKN1B,
CREB1, CTNNB1, CX3CR1, CYBB, CYP7A1, DNMT1, DNMT3B, EGFR, EPAS1, EPHB2, F2, FCGR3A, FCGR3B, FGFR4, GHR, GLI2, GSTA1, HGF, HGFAC, HIF1A, HLA-A, FOXA3, ONECUT1, HES1, HSPA4,
HSP90AA1, IFI27, IGF1, IGFBP1, IGFBP3, CXCL8, CXCR2, IL13, CXCL10, IRF5, IRF7, ITGAL, ITGB2, ITGB5, ITGB8, KRT7, KRT19, LAMC2, EPCAM, SMAD3, MBD1, MIF, NCAM1, NODAL, PCK1,
PDGFA, ENPP2, MAPK1, MAPK3, PSMD9, PTPN11, RDX, RRAS, SRL, CCL2, CCL20, CX3CL1, SELE, SHH, SOX9, SPINT1, ST2, STAT3, STAT6, STX3, HNF1B, TEK, TGFB2, TLR3, TNF,
USF2, XPNPEP1, NR0B2, ABCB11, TNFSF10, MBD4, IL32, CD163, ADIPOQ, FGF19, SPRY2, ZNRD2, ARID3B, IVNS1ABP, DCTN6, CHP1, SMG1, NOC2L, FGF21, INVS, CD274, FOXP3, TMED7, TLR8, CFC1,
SLC26A6, PDCD1LG2, LMLN, MTG1, PPM1K, RHOV, TICAM2, MIR140, MIR19B1, MIR222, MIR499A, TMED7-TICAM2, MIR4689, MIR4429, H3P23

Disease: Biliary Atresia
UMLS: C0005411
